Gene list: Cryptorchidism
Species: Homo sapiens
Database: Enrichr library Jensen DISEASES
Set type: genes associated with a disease
Resource: http://diseases.jensenlab.org/

Genes (58):
- AMH (anti-Mullerian hormone)
- AMHR2 (anti-Mullerian hormone receptor type 2)
- ANOS1 (anosmin 1)
- AR (androgen receptor)
- BTBD16 (BTB domain containing 16)
- CCDC73 (coiled-coil domain containing 73)
- CHD7 (chromodomain helicase DNA binding protein 7)
- CIRBP (cold inducible RNA binding protein)
- COX16 (cytochrome c oxidase assembly factor COX16)
- CSTF3 (cleavage stimulation factor subunit 3)
- DAZ1 (deleted in azoospermia 1)
- DAZ4 (deleted in azoospermia 4)
- DEPDC7 (DEP domain containing 7)
- DMRT1 (doublesex and mab-3 related transcription factor 1)
- DNAJB13 (DnaJ heat shock protein family (Hsp40) member B13)
- FGFR1 (fibroblast growth factor receptor 1)
- GGN (gametogenetin)
- GNRH1 (gonadotropin releasing hormone 1)
- GNRHR (gonadotropin releasing hormone receptor)
- GOLT1B (golgi transport 1B)
- HOXA10 (homeobox A10)
- HOXA11 (homeobox A11)
- INSL3 (insulin like 3)
- INSL5 (insulin like 5)
- INSL6 (insulin like 6)
- KDELR2 (KDEL endoplasmic reticulum protein retention receptor 2)
- KISS1R (KISS1 receptor)
- MBTPS2 (membrane bound transcription factor peptidase, site 2)
- MID1IP1 (MID1 interacting protein 1)
- NR5A1 (nuclear receptor subfamily 5 group A member 1)
- NSMCE4A (NSE4A component of SMC5/6 complex)
- PLEKHD1 (pleckstrin homology and coiled-coil domain containing D1)
- PROK2 (prokineticin 2)
- PROKR2 (prokineticin receptor 2)
- PTER (phosphotriesterase related)
- PTPN11 (protein tyrosine phosphatase non-receptor type 11)
- QSER1 (glutamine and serine rich 1)
- RSPH3 (radial spoke head 3)
- RXFP1 (relaxin family peptide receptor 1)
- RXFP2 (relaxin family peptide receptor 2)
- SHBG (sex hormone binding globulin)
- SHOC2 (SHOC2 leucine rich repeat scaffold protein)
- SOS1 (SOS Ras/Rac guanine nucleotide exchange factor 1)
- SOX3 (SRY-box transcription factor 3)
- SPATA12 (spermatogenesis associated 12)
- SPATA3 (spermatogenesis associated 3)
- SPATA32 (spermatogenesis associated 32)
- SPATA4 (spermatogenesis associated 4)
- SRY (sex determining region Y)
- STS (steroid sulfatase)
- TAC3 (tachykinin precursor 3)
- TACR3 (tachykinin receptor 3)
- TCP11L1 (t-complex 11 like 1)
- TEX55 (testis expressed 55)
- TRS-AGA3
- WT1 (WT1 transcription factor)
- ZNF214 (zinc finger protein 214)
- ZNF215 (zinc finger protein 215)
